Organism: Homo sapiens
Source: Harmonizome dataset HMDB Metabolites of Enzymes
Set type: metabolite
Association: protein-metabolite associations by manual literature curation
Measurement: association by literature curation

Genes (42):
- ABHD4 (abhydrolase domain containing 4, N-acyl phospholipase B)
- ATP10A (ATPase phospholipid transporting 10A (putative))
- ATP10B (ATPase phospholipid transporting 10B (putative))
- ATP10D (ATPase phospholipid transporting 10D (putative))
- ATP11A (ATPase phospholipid transporting 11A)
- ATP11B (ATPase phospholipid transporting 11B (putative))
- ATP11C (ATPase phospholipid transporting 11C (ATP11C blood group))
- ATP8A1 (ATPase phospholipid transporting 8A1)
- ATP8A2 (ATPase phospholipid transporting 8A2)
- ATP8B1 (ATPase phospholipid transporting 8B1)
- ATP8B2 (ATPase phospholipid transporting 8B2)
- ATP8B3 (ATPase phospholipid transporting 8B3)
- ATP8B4 (ATPase phospholipid transporting 8B4 (putative))
- ATP9A (ATPase phospholipid transporting 9A)
- CEPT1 (choline/ethanolamine phosphotransferase 1)
- NAPEPLD (N-acyl phosphatidylethanolamine phospholipase D)
- PEBP1 (phosphatidylethanolamine binding protein 1)
- PEBP4 (phosphatidylethanolamine binding protein 4)
- PEMT (phosphatidylethanolamine N-methyltransferase)
- PISD (phosphatidylserine decarboxylase)
- PLA2G10 (phospholipase A2 group X)
- PLA2G12B (phospholipase A2 group XIIB)
- PLA2G1B (phospholipase A2 group IB)
- PLA2G2D (phospholipase A2 group IID)
- PLA2G2E (phospholipase A2 group IIE)
- PLA2G2F (phospholipase A2 group IIF)
- PLA2G3 (phospholipase A2 group III)
- PLA2G4A (phospholipase A2 group IVA)
- PLA2G4B (phospholipase A2 group IVB)
- PLA2G5 (phospholipase A2 group V)
- PLA2G6 (phospholipase A2 group VI)
- PLD1 (phospholipase D1)
- PLD2 (phospholipase D2)
- PLD3 (phospholipase D family member 3)
- PLD4 (phospholipase D family member 4)
- PLSCR1 (phospholipid scramblase 1)
- PLSCR2 (phospholipid scramblase 2)
- PLSCR3 (phospholipid scramblase 3)
- PLSCR4 (phospholipid scramblase 4)
- PLSCR5 (phospholipid scramblase family member 5)
- PLTP (phospholipid transfer protein)
- SELENOI (selenoprotein I)

Set: PE(16:0/P-18:0)
Link: http://www.hmdb.ca/metabolites/HMDB08950
